Gene list: Fleck Corneal Dystrophy
Species: Homo sapiens
Database: Harmonizome dataset DisGeNET Gene-Disease Associations
Description: Fleck corneal dystrophy (FCD) is a rare generally asymptomatic form of stromal corneal dystrophy (see this term) characterized by multiple asymptomatic, non-progressive opacities disseminated throughout the corneal stroma with no effect on visual acuity. (Orphanet Rare Disease Ontology, Orphanet_98970)
Link: https://www.disgenet.org/browser/0/1/0/C1562113
Set type: disease
Association: gene-disease associations curated from genetic association studies
Measurement: genetic association by data aggregation from genome-wide association and other genetic association studies

Genes (95):
ABCC1, ABCG2, AGBL1, AKT1, AKT2, ANXA1, BIRC2, BRAF, CCL2, CCL4, CCR5, CD34, CDCA5, CDK5R1, CLU, COL8A2, COX8A, CRYAB, DEPDC5, DNAAF3, DNAH5, DNAI1, EIF4G1, FCN2, FGFR2,
FN1, FOLR1, FOLR2, GCDH, GCHFR, GFAP, GJA1, GRM5, HMGB1, IL10, IL12A, IL1A, IL1B, IL1RN, IL2, ITGA4, JAK1, JAK3, KLF4, LGI1, LOC105375355, LOXHD1, MAS1, MDM4, MNAT1,
MSH3, MTOR, MVP, MYC, NPRL2, NPRL3, NR1H2, P2RX7, PANX1, PANX2, PCBD1, PIK3CA, PIK3CB, PIK3CD, PIK3CG, PIKFYVE, PNKP, POU5F1, PTK2B, PTPRG, RASA1, RELN, RGS6, RPS6, SCN1A,
SLC12A2, SLC12A3, SLC12A5, SLC4A11, SMUG1, SOX2, STATH, TCF4, TESC, TGFBI, TIMM8A, TLR4, TNF, TRAF6, TRPC1, TSC1, TSC2, UGT1A4, VEGFA, ZEB1
